axial hypoblast
Danio rerio, FishEnrichr library Phenotype GeneRIF Predicted zscore

Set type: genes predicted for the term from their co-expression with genes already linked to it

Genes (115):
- alcamb (activated leukocyte cell adhesion molecule b)
- foxi1 (forkhead box i1)
- hspb1 (heat shock protein family B (small) member 1)
- lfng (LFNG O-fucosylpeptide 3-beta-N-acetylglucosaminyltransferase)
- fbl (fibrillarin rRNA 2'-O-methyltransferase)
- sae1 (SUMO1 activating enzyme subunit 1)
- snw1 (SNW domain containing 1)
- ryk (receptor like tyrosine kinase)
- nxt2 (nuclear transport factor 2-like export factor 2)
- mapk14a (mitogen-activated protein kinase 14a)
- sox3 (SRY-box transcription factor 3)
- ttk (ttk protein kinase)
- nucleolin (nucleolin multifunctional protein)
- metap2b (methionyl aminopeptidase 2b)
- kri1 (KRI1 homolog)
- snai1a (snail family zinc finger 1a)
- arf5 (ADP-ribosylation factor 5)
- cdt1 (chromatin licensing and DNA replication factor 1)
- msgn1 (mesogenin 1)
- psenen (presenilin enhancer, gamma-secretase subunit)
- cyp26a1 (cytochrome P450 family 26 subfamily A member 1)
- sox11b (SRY-box transcription factor 11b)
- cdkn1ca (cyclin dependent kinase inhibitor 1Ca)
- leo1 (LEO1 component of Paf1/RNA polymerase II complex)
- gata2a (GATA binding protein 2a)
- sfrp1a (secreted frizzled-related protein 1a)
- vox (ventral homeobox)
- selenoh (selenoprotein H)
- vangl2 (VANGL planar cell polarity protein 2)
- ybx1 (Y box binding protein 1)
- ruvbl2 (RuvB-like AAA ATPase 2)
- ezh2 (enhancer of zeste 2 polycomb repressive complex 2 subunit)
- fzd7a (frizzled class receptor 7a)
- prim1 (DNA primase subunit 1)
- pnn (pinin, desmosome associated protein)
- cdc25b (cell division cycle 25B)
- yap1 (Yes1 associated transcriptional regulator)
- ruvbl1 (RuvB-like AAA ATPase 1)
- ddx27 (DEAD-box helicase 27)
- nipblb (NIPBL cohesin loading factor b)
- lft1 (lefty1)
- her1 (hairy-related 1)
- elavl1a (ELAV like RNA binding protein 1a)
- eve1 (even-skipped-like1)
- smo (smoothened, frizzled class receptor)
- cxcr4a (C-X-C motif chemokine receptor 4a)
- crabp2b (cellular retinoic acid binding protein 2, b)
- esco2 (establishment of sister chromatid cohesion N-acetyltransferase 2)
- fgfr1a (fibroblast growth factor receptor 1a)
- hdac1 (histone deacetylase 1)
- vrtn (vertebrae development associated)
- apela (apelin receptor early endogenous ligand)
- nop10 (NOP10 ribonucleoprotein homolog (yeast))
- cdx4 (caudal type homeobox 4)
- bmp2b (bone morphogenetic protein 2b)
- ddx39ab (DExD-box helicase 39Ab)
- rbmx (RNA binding motif protein X-linked)
- ror2 (receptor tyrosine kinase-like orphan receptor 2)
- sox11a (SRY-box transcription factor 11a)
- sall4 (spalt-like transcription factor 4)
- ccnd1 (cyclin D1)
- tp53 (tumor protein p53)
- wnt5b (wingless-type MMTV integration site family, member 5b)
- hes3 (hes family bHLH transcription factor 3)
- id1 (inhibitor of DNA binding 1, HLH protein)
- gsc (goosecoid)
- nom1 (nucleolar protein with MIF4G domain 1)
- brd2a (bromodomain containing 2a)
- fgf3 (fibroblast growth factor 3)
- her8a (hairy-related 8a)
- cdc6 (cell division cycle 6 homolog (S. cerevisiae))
- her5 (hairy-related 5)
- hcfc1a (host cell factor C1a)
- ssrp1a (structure specific recognition protein 1a)
- fzd7b (frizzled class receptor 7b)
- her7 (hairy and enhancer of split related-7)
- rarab (retinoic acid receptor, alpha b)
- nog1 (noggin 1)
- gpc4 (glypican 4)
- pou5f3 (POU domain, class 5, transcription factor 3)
- tdgf1 (teratocarcinoma-derived growth factor 1)
- vgll4l (vestigial like 4 like)
- arf1 (ARF GTPase 1)
- dhx16 (DEAH-box helicase 16)
- gspt1l (G1 to S phase transition 1, like)
- dkc1 (dyskerin pseudouridine synthase 1)
- hes6 (hes family bHLH transcription factor 6)
- akap12b (A-kinase anchoring protein 12b)
- irx7 (iroquois homeobox 7)
- snu13b (SNU13 homolog, small nuclear ribonucleoprotein b (U4/U6.U5))
- olig4 (oligodendrocyte transcription factor 4)
- rac1a (Rac family small GTPase 1a)
- gbx1 (gastrulation brain homeobox 1)
- slc43a1a (solute carrier family 43 member 1a)
- gar1 (GAR1 ribonucleoprotein)
- dpy30 (dpy-30 histone methyltransferase complex regulatory subunit)
- pes1 (pescadillo ribosomal biogenesis factor 1)
- asb11 (ankyrin repeat and SOCS box containing 11)
- polr1d (RNA polymerase I and III subunit D)
- dld (deltaD)
- nusap1 (nucleolar and spindle associated protein 1)
- smarca4a (SWI/SNF related BAF chromatin remodeling complex subunit ATPase 4a)
- fgf8a (fibroblast growth factor 8a)
- stm (starmaker)
- wnt11 (wingless-type MMTV integration site family, member 11)
- etv4 (ETS variant transcription factor 4)
- tbxta (T-box transcription factor Ta)
- ncaph (non-SMC condensin I complex, subunit H)
- sec13 (SEC13 homolog, nuclear pore and COPII coat complex component)
- efnb2b (ephrin B2b)
- bms1 (BMS1 ribosome biogenesis factor)
- ctcf (CCCTC-binding factor (zinc finger protein))
- tbx16 (T-box transcription factor 16)
- dvl2 (dishevelled segment polarity protein 2)
- mych (myelocytomatosis oncogene homolog)
